Organism: Xenopus laevis
Source: Alliance of Genome Resources disease annotations
Evidence codes: IEA electronic annotation

Associated genes (1):
- il2rg.L (interleukin 2 receptor subunit gamma L homeolog): implicated via orthology, IEA based on IL2RG (Hsa)

Disease: X-linked severe combined immunodeficiency
A severe combined immunodeficiency that is a X-linked SCID that has material basis in mutations in genes encoding common gamma chain proteins shared by the interleukin (IL-2,4,7,9,16 and21) receptors resulting in a non-functional gamma chain, defective interleukin signalling, minimal or ascent T- and NK cells and non-functional B-cells.
Identifier: DOID:0060013
Synonyms: gamma chain deficiency; IMD4; Immunodeficiency 4; SCIDX; SCID-X1; SCIDX1
Parent terms: is a X-linked recessive disease; is a severe combined immunodeficiency
